Organism: Homo sapiens
Source: Gene Ontology annotations
Aspect: biological process
Evidence codes: IBA biological aspect of ancestor; IDA direct assay; IEA electronic annotation; IMP mutant phenotype; ISS sequence or structural similarity

Genes annotated directly (8):
- TRPC5 (transient receptor potential cation channel subfamily C member 5): involved in, ISS; IEA
- XKR7 (XK related 7): involved in, IBA
- XKR6 (XK related 6): involved in, IBA
- XKR9 (XK related 9): involved in, IDA PMID:25231987
- PLSCR1 (phospholipid scramblase 1): involved in, IMP PMID:32110987; IBA
- XKR8 (XK related 8): involved in, IDA PMID:23845944; IDA PMID:25231987; IDA PMID:34625749; IDA PMID:38364890; 3 more
- PLSCR2 (phospholipid scramblase 2): involved in, IBA
- XKR4 (XK related 4): involved in, IDA PMID:25231987; IDA PMID:33725486; IDA PMID:37696806; IDA PMID:40781244; 1 more

GO term: phosphatidylserine exposure on apoptotic cell surface
A phospholipid scrambling process that results in the appearance of phosphatidylserine on the outer leaflet of the plasma membrane of an apoptotic cell, which acts as an 'eat-me' signal for engulfing cells. Phosphatidylserine is exposed on the apoptotic cell surface by a phospholipid scramblase activity.
Identifier: GO:0070782
Synonyms: externalization of phosphatidylserine
Parent terms: is a plasma membrane phospholipid scrambling; part of execution phase of apoptosis
